# DNA ligase IV deficiency

Organism: Danio rerio
Source: Alliance of Genome Resources disease annotations
Evidence codes: IEA electronic annotation

A combined T cell and B cell immunodeficiency that has material basis in a mutation in the LIG4 gene, a DNA ligase, encoding a protein essential for V(D)J recombination and DNA double-strand break (DSB) repair through nonhomologous end joining (NHEJ). Patients present with immunodeficiency and developmental and growth delay.

Associated genes (1):
- lig4 (DNA ligase 4): implicated via orthology, IEA based on LIG4 (Hsa), Lig4 (Mmu)

Identifier: DOID:0060021
Synonyms: DNA Ligase IV Syndrome; LIG4-related disorder; LIG4-related disorders; LIG4 Syndrome
Parent terms: is a autosomal recessive disease; is a combined T cell and B cell immunodeficiency; is a Growth Disorders; is a Craniofacial Abnormalities
